# crosstalk

Organism: Homo sapiens
Source: Harmonizome dataset GeneRIF Biological Term Annotations
Set type: biological term
Association: gene-biological term associations from literature-supported statements describing functions of genes
Measurement: association by literature curation

Genes (535):
ABCB1, ABL1, ADAM17, ADAMTS4, ADCY1, ADCY5, ADIPOQ, ADORA2A, ADORA2B, ADRA2A, ADRB1, ADRB2, AGER, AGTR1, AGTR2, AHR, AKT1, AKT2, ALOX15B, ANG, ANXA1, APOE, APP, AR, ARG2,
ARHGAP8, ARHGEF1, ARHGEF7, ARRB2, ATF4, ATG5, ATM, ATP2A2, ATR, AURKA, AXL, BACH2, BAK1, BAX, BCAP31, BCKDHB, BCL2, BCL2L1, BDKRB1, BLM, BMP2, BMP4, BMP6, BMP7, BMX,
BORA, BRAF, BRD4, BTG2, BTRC, C3, CA9, CACNA1C, CAMK2G, CAMP, CAPG, CARM1, CASP3, CASP8, CASR, CBL, CBLB, CCL2, CCL5, CCN2, CCND1, CCR1, CCR3, CCR5, CCR7,
CD2, CD244, CD274, CD40LG, CD44, CD46, CD82, CDC42, CDH1, CDK7, CDK9, CDKN2A, CDX2, CEACAM1, CEBPB, CENPB, CFLAR, CFTR, CHRM3, CHUK, CLEC2D, CNKSR1, CREB1, CREBBP, CRH,
CRHR1, CRHR2, CRIPTO, CRP, CRYAB, CSF2RB, CTLA4, CTNNB1, CTSB, CX3CL1, CXCL10, CXCL12, CXCL13, CXCL8, CXCR1, CXCR2, CXCR4, CXCR5, CYBB, CYP19A1, CYP3A4, CYP7B1, DBP, DDC, DEFB4A,
DKK1, DNMT1, DUSP1, DUSP10, DUSP16, DUSP4, DUSP6, DUSP9, ECSCR, EFNA1, EFNA3, EFNA4, EGF, EGFR, EGR1, EIF4EBP1, ELMO2, EMP1, ENG, EP300, EPHA2, EPHB4, EPO, EPOR, ERBB2,
ERBB3, ESR1, ESR2, ESRRG, ETV5, F2, F2R, F2RL3, F3, F7, FAS, FASLG, FASN, FCER1A, FCGR2A, FCN1, FER, FERMT3, FES, FGFR1, FGFR4, FLT1, FLT3, FN1, FOXM1,
FOXO1, FPR1, FPR2, FRS2, GABRB3, GABRR1, GAS2L1, GAS2L2, GATA4, GCG, GDF15, GDF2, GH1, GHRL, GJA5, GJA8, GJB1, GJC1, GLI2, GM2A, GNA13, GNRH1, GP1BB, GPBAR1, GPR17,
GREM1, GRIN3B, GRK2, GSK3B, H2AZ1, H2BC10, H3C2, HBEGF, HCAR2, HES1, HES5, HGF, HIF1A, HLA-F, HLA-G, HMOX1, HNF4A, HPSE, HSD11B1, HSF1, HTR1A, ICAM1, ICAM3, ID2, IFIT3,
IFNB1, IFNG, IGF1, IGF1R, IGFBP3, IGFBP6, IL10, IL15, IL16, IL17RD, IL1B, IL21, IL22, IL2RB, IL2RG, IL4, IL4R, IL6, IL7, ILK, INHBB, INS, INSR, IRF3, IRF8,
IRS2, ITGA2, ITGA2B, ITGA3, ITGA4, ITGA5, ITGA6, ITGAD, ITGAV, ITGAX, ITGB1, ITGB2, ITGB3, ITGB4, ITGB5, ITGB8, JAG1, JAG2, JAK1, JAK2, JAK3, JUN, KDR, KITLG, KLF9,
KLRK1, KMT2A, KRAS, KRT18, LAMA5, LCK, LEF1, LEP, LILRB1, LRP6, LRRK2, LZTS2, MAF, MAP1B, MAP2K1, MAP2K2, MAP2K3, MAP2K4, MAP2K6, MAP3K7, MAPK1, MAPK14, MAPK3, MAPK8, MAPK8IP1,
MAPK8IP3, MAPK9, MAPT, MARK1, MCAM, MET, MIF, MIR106B, MIR126, MIR181A1, MKNK1, MMP13, MMP14, MMP2, MMP9, MRAS, MRTFA, MRTFB, MST1R, MTOR, MUC1, MYLK, NAMPT, NCOA4, NCR1,
NCR2, NCR3, NEU1, NF1, NFE2L2, NFKB1, NFKBIA, NKX2-1, NOD1, NOD2, NOS3, NOTCH1, NR0B2, NR1H2, NR1H3, NR1H4, NR1I2, NR2C2, NR3C1, NR3C2, NR4A1, NRAS, NRG1, NRL, NRP1,
NRP2, NTRK2, OLFM4, OPRL1, P2RX7, P2RY1, P2RY13, P2RY6, PAK4, PARD6B, PAX2, PAX8, PDCD1, PDE4D, PDE8A, PDGFA, PDGFB, PDGFC, PDGFRA, PDGFRB, PDK3, PEBP1, PF4, PGR, PHLPP1,
PIK3CA, PIK3CB, PIK3CG, PIN1, PKP4, PLA2G4A, PLAUR, PLCB3, PLK1, PLXNB1, POSTN, POU2F3, POU5F1, PPARA, PPARG, PPARGC1A, PPP2CA, PPP2R2A, PRKACA, PRKAR1A, PRKCA, PRKCD, PRKCE, PRKCG, PRKN,
PRLR, PROC, PROCR, PSEN2, PSMC4, PTAFR, PTEN, PTGER1, PTGER2, PTGES, PTGS1, PTH, PTK2, PTK2B, PTPN1, PTPN2, PTPRA, PTPRC, PTPRD, PTPRE, PTPRF, PTPRK, PTPRM, PTPRS, PTX3,
PXN, RAC1, RACK1, RAD52, RAF1, RARG, RASA1, RB1, RELA, RET, RGS18, RGS4, RHOA, RHOU, RIGI, RPA1, RPGRIP1, RPS6KA3, RUNX2, RXRA, S100A6, SEC14L2, SEL1L, SEMA3A, SEMA4D,
SENP2, SERPINE1, SFRP1, SHC1, SHH, SIRPA, SIRT1, SLC2A1, SLC38A1, SLC4A1, SMAD3, SMAD4, SMARCA2, SNCA, SNCB, SOCS1, SOCS3, SOD1, SOX9, SPI1, SPRED1, SRC, SREBF1, SRGAP1, SRR,
STAT1, STAT3, STAT5B, STAT6, SYK, SYVN1, TAF7, TAL1, TAP1, TBC1D10C, TBK1, TEK, TERF2, TEX101, TFAP2A, TFF3, TGFB1, TGFB3, TGFBR1, TGFBR3, THBS1, TIRAP, TLR2, TLR3, TLR4,
TLR7, TLR9, TM4SF5, TNF, TNFAIP3, TNFRSF11B, TNFRSF13C, TNFRSF1A, TNFRSF4, TNFRSF8, TNFSF10, TNFSF4, TNNI3, TP53, TP63, TP73, TPPP, TRAF6, TRAP1, TSLP, TWIST1, UCN, USP4, VDAC1, VEGFA,
VWF, WNK2, WNT1, WNT3A, WNT5A, WRN, WWOX, YAP1, ZAP70, ZBTB7A
